Penis Agenesis
Homo sapiens, Harmonizome dataset DisGeNET Gene-Disease Associations

Link: https://www.disgenet.org/browser/0/1/0/C1387005
Set type: disease
Association: gene-disease associations curated from genetic association studies
Measurement: genetic association by data aggregation from genome-wide association and other genetic association studies

Genes (209):
ACTA1, ACTB, ADAR, AHR, AHRR, ALG12, ALKBH8, ALX4, ANOS1, AR, ARCN1, ARX, ATP6V1A, ATRX, AXL, B3GNT1, B9D2, BBS1, BLTP1, BRD2, BUB1B, C2CD3, CASK, CCDC141, CCDC28B,
CDC45, CDC6, CDH11, CDKL5, CDKN1C, CEP41, CHD4, CHD7, CILK1, COG5, COLEC10, COX7B, CTU2, CUL4B, CYB5A, CYP17A1, DCAF17, DCC, DCX, DHCR7, DHDDS, DHODH, DMRT3, DUSP6, DVL1,
DVL3, EBF3, ECE1, EHMT1, EIF2S3, ERCC2, ERCC6, ERCC8, EXT2, F2R, FAM111A, FAT4, FEZF1, FGF17, FGF8, FGFR1, FIG4, FKRP, FLRT3, FRAS1, FZD2, GATA4, GH1, GLI2, GLI3,
GMPPB, GNAO1, GNRH1, GNRHR, GRIA3, HCCS, HDAC8, HERC2, HESX1, HOXA13, HS6ST1, HSD17B3, HSD3B2, HUWE1, IFIH1, IGF1, IL17RD, INPP5E, INTU, KAT6B, KATNIP, KCNA1, KDM5C, KDM6A, KIAA0586,
KISS1, KISS1R, KLHL15, KLHL40, KLHL41, KMT2D, LARGE1, LAS1L, LEP, LHB, LIG4, LMOD3, MAGEL2, MAMLD1, MAP3K1, MCTP2, MECP2, MKRN3, MTM1, MYRF, NDN, NDUFB11, NEB, NEUROD2, NPAP1,
NR0B1, NR1I2, NR5A1, NSMF, OFD1, OPHN1, ORC1, ORC6, PAPPA2, PBX1, PHF21A, PHF6, PIEZO2, PIGA, PIGP, PIGQ, PNKP, PNPLA6, POLR3B, POMT1, POMT2, POR, PROK2, PROKR2, PTPN11,
RAB18, RAB3GAP2, RLIM, RNASEH2A, RNASEH2B, RNASEH2C, RNF113A, ROR2, RSPO2, RYR1, SAMHD1, SCN2A, SEMA3A, SEMA3E, SETBP1, SGPL1, SIK1, SIN3A, SIX6, SLC25A22, SLC25A24, SLC29A3, SLC52A2, SMCHD1, SNRPN,
SOX10, SOX2, SOX9, SPRY4, SRA1, SRD5A2, SRY, STT3A, STT3B, STXBP1, TAC3, TACR3, TAPT1, TBC1D20, TBCE, TBX3, TCF4, THOC2, TOE1, TP63, TREX1, TRIM8, UBA1, UBE2A, UBR1,
VAC14, VAMP7, WDR11, WNT5A, WT1, WWOX, XRCC4, ZBTB16, ZFPM2
